Organism: Rattus norvegicus
Source: Reactome, Enrichment Map gene sets
Note: members projected from human orthologs

Genes (15):
- Fgf2 (fibroblast growth factor 2)
- Itga2 (integrin subunit alpha 2)
- Itga6 (integrin subunit alpha 6)
- Itgav (integrin subunit alpha V)
- Itgb1 (integrin subunit beta 1)
- Itgb3 (integrin subunit beta 3)
- Itgb4 (integrin subunit beta 4)
- Itgb5 (integrin subunit beta 5)
- Prkca (protein kinase C, alpha)
- Sdc1 (syndecan 1)
- Sdc2 (syndecan 2)
- Sdc3 (syndecan 3)
- Sdc4 (syndecan 4)
- Tgfb1 (transforming growth factor, beta 1)
- Vtn (vitronectin)

Pathway: Syndecan interactions
Identifier: R-RNO-3000170.1
